# Aplasia of the middle phalanx of the 4th toe

Organism: Homo sapiens
Source: Human Phenotype Ontology gene annotations

Genes with this phenotype in their diseases (1):
- EOGT (EGF domain specific O-linked N-acetylglucosamine transferase): Adams-Oliver syndrome 4 (OMIM:615297, 1/5)

Identifier: HP:0100382
Synonyms: Absent middle bone of 4th toe
Parent terms: is a Aplasia of the phalanges of the 4th toe; is a Aplasia/Hypoplasia of the middle phalanx of the 4th toe; is a Aplasia of the middle phalanges of the toes
